# digestive/alimentary phenotype

Organism: Mus musculus (genes given as human orthologs)
Source: Harmonizome dataset MPO Gene-Phenotype Associations
Set type: phenotype
Association: gene-phenotype associations from phenotyping studies of knockout mice
Measurement: association by various assays depending on phenotype

Genes (914):
A2M, A4GNT, ABCA1, ABCB4, ABCC4, ABL1, ACAN, ACOT13, ACVR2A, ACVRL1, ADA, ADAM17, ADAMTS6, ADGRA2, AEBP1, AEBP2, AGPAT2, AGR2, AGTR2, AHR, AICDA, AIRE, ALPI, ALPL, ANGPT2,
ANGPTL4, ANP32B, ANXA1, AP2B1, APAF1, APC, APOA4, APOE, AQP12A, AQP3, AQP5, AR, ARAF, ARID5B, ASPH, ASXL1, ATF4, ATG14, ATG16L1, ATP12A, ATP2A2, ATP4A, ATP4B, AXIN1, B3GNT6,
B4GALT1, B9D1, BARX1, BBS2, BBS4, BCAM, BCL2, BCR, BDNF, BHLHA15, BICC1, BMP1, BMP4, BMP5, BMP7, BNC2, BPNT2, BRAF, BRCA1, BSCL2, BTK, C3, C4A, CA2, CA9,
CACNA1S, CACNB4, CALCRL, CAPN6, CASK, CASP3, CAV1, CBFA2T2, CBX2, CC2D2A, CCDC39, CCKAR, CCKBR, CCL13, CCL3L3, CCN2, CCND1, CCNE1, CCNG1, CCR1, CCR2, CCR5, CCR7, CD36, CD44,
CD63, CDH1, CDH23, CDKN1C, CDON, CDX2, CEACAM1, CEBPE, CEL, CELSR3, CERK, CFC1, CFTR, CGN, CHD7, CHRD, CHRM3, CHRM5, CHRNA3, CHUK, CISD2, CITED2, CKAP5, CKMT1A, CLCN2,
CLCN3, CLDN15, CLDN18, CLEC1B, CLEC7A, CLOCK, CLPS, COL11A1, COL19A1, COL1A1, COL2A1, COL3A1, COL4A4, COL7A1, CPE, CPLANE1, CRAMP1, CRB2, CRB3, CREB3L2, CREBBP, CRK, CRLF2, CSRNP1, CTLA4,
CTNNB1, CTNNBIP1, CTSB, CTSD, CTSS, CTSV, CX3CR1, CXCR4, CYBA, CYBB, CYLD, CYP26A1, CYP4F12, CYP51A1, CYP7A1, CYP8B1, CYS1, DACT1, DAW1, DCC, DCHS1, DCN, DDI2, DGAT1, DHCR7,
DHH, DHRS3, DHRS7B, DIO1, DIO2, DLG1, DLL1, DLX1, DLX2, DLX5, DLX6, DMBT1, DMD, DNAAF2, DNAAF4, DNAH11, DNAH5, DNM2, DPH1, DRD2, DSG3, DST, DYNC1LI1, DYNC2H1, E2F1,
E2F4, EBI3, ECE1, EDA, EDAR, EDN1, EDN3, EDNRA, EDNRB, EFEMP1, EFNA5, EFNB1, EFNB2, EFS, EGFR, EIF2AK3, ELF3, EN2, ENPP7, ENTPD7, EP300, EPB41L5, EPCAM, EPHB2, ERBB3,
ERCC5, EREG, ERN2, ERRFI1, ESPN, ESR2, EYA1, EYA4, EZR, F2R, FADS1, FADS2, FAM20B, FAM20C, FAS, FASLG, FAT4, FBXL5, FBXO11, FCER2, FCGR2B, FEN1, FENDRR, FERMT1, FERMT3,
FES, FFAR2, FFAR3, FGA, FGF10, FGF18, FGF9, FGFR1, FGFR2, FGFR3, FHIT, FIGN, FKBP4, FLNA, FLT4, FOLR1, FOXA2, FOXC1, FOXC2, FOXD1, FOXE1, FOXF1, FOXF2, FOXJ1, FOXL1,
FOXO3, FOXP3, FOXP4, FOXQ1, FPR2, FRAS1, FREM1, FST, FURIN, FUT2, FUT7, FUZ, FZD2, FZD4, GAB1, GABRB3, GAD1, GALNT3, GAST, GATA4, GATA5, GBP3, GBX2, GCNT3, GCNT4,
GDF1, GDF11, GDNF, GFRA1, GFRA2, GFUS, GHSR, GIMAP1-GIMAP5, GLCE, GLG1, GLI2, GLI3, GLP2R, GNAI2, GNPTAB, GNRH1, GNRHR, GPC3, GPR15, GPR39, GPX1, GPX7, GRB2, GRHL3, GRK5,
GSC, GSK3B, GUCA2A, GUCA2B, GUCY1B1, GUCY2C, HAND2, HDAC2, HEPH, HES1, HGFAC, HGS, HHAT, HHIP, HIC1, HLX, HMOX2, HNF1A, HOXA10, HOXA13, HOXA2, HOXA3, HOXA5, HOXC13, HOXC4,
HOXD12, HOXD13, HPRT1, HR, HRH2, HS2ST1, HSD11B2, HSD17B4, HSD3B7, HSPG2, HTR2A, ICAM1, ICOS, ID2, ID3, IER3, IFNG, IFT122, IFT140, IFT172, IFT25, IFT27, IFT88, IGF2BP1, IGHM,
IHH, IKZF1, IL10, IL10RA, IL10RB, IL12RB2, IL13, IL17A, IL17F, IL17RE, IL18, IL2, IL22, IL22RA2, IL23A, IL25, IL2RA, IL2RG, IL33, IL4, IL4R, IL5, IL6, IL6ST, IL9,
INHA, INHBA, INPP5D, INPP5E, INSM1, INVS, IP6K2, IQGAP1, IRAG1, IREB2, IRF6, ISL1, ITGA2B, ITGAV, ITGB3, ITGB4, ITGB7, ITGB8, ITPKB, JAG2, JAK3, JAM3, JCHAIN, JMJD6, KAT6A,
KCNE2, KCNE3, KCNJ2, KCNMA1, KCNN4, KCNQ1, KDF1, KEAP1, KIF26A, KIF7, KISS1, KISS1R, KIT, KITLG, KL, KLF4, KLF5, KRAS, KRT14, KRT16, KRT4, KRT5, KRT6B, KRT8, LAMA3,
LAMA5, LAMB3, LAMC2, LARGE1, LASP1, LDB1, LDB3, LEFTY2, LEP, LEPR, LGALS3, LGR5, LHCGR, LHFPL2, LHX8, LIF, LIG4, LIPA, LIPE, LMNA, LOC102723475, LOXL1, LRP2, LRP6, LTB,
LTBP4, LUZP1, LYN, MAD2L2, MAN2B1, MAN2C1, MANBA, MAP1LC3B, MAP3K14, MAP3K8, MAPK7, MARK2, MARVELD2, MBD4, MBTPS1, MCM2, MCM4, MCOLN1, MEGF8, MEN1, MEOX2, MEP1A, MERTK, MET, MGAT2,
MIDN, MIR155, MIR205, MIXL1, MKS1, MMP14, MMP7, MMP9, MMUT, MN1, MNT, MNX1, MOGAT2, MRAP2, MSH2, MST1, MSX1, MTUS1, MUC1, MUC19, MUC2, MUC5AC, MYC, MYCN, MYD88,
MYH11, MYO1A, NABP2, NCF1, NCKAP1, NCOA3, NCOA6, NEDD4L, NEUROD1, NEUROG3, NFATC1, NFE2L2, NFIL3, NFIX, NFKB1, NFKB2, NFKBID, NGFR, NHERF1, NHLH2, NKX2-1, NKX2-3, NKX3-1, NKX3-2, NKX6-3,
NLRP12, NLRP3, NLRP6, NOD2, NODAL, NOG, NOS1, NOS2, NPC1L1, NPR2, NPRL3, NPY, NPY6RP, NR0B2, NR1H4, NR5A2, NR6A1, NRIP1, NRTN, NSD2, NTSR1, NUAK2, OCA2, OCLN, ODAD2,
OLFM4, OPRK1, OPRM1, OSR2, OTX1, OTX2, OVOL2, OXT, P2RY13, P2RY4, PAK1IP1, PAPSS2, PAX3, PAX6, PAX7, PAX9, PBX1, PC, PCSK1, PCSK5, PCSK6, PDGFA, PDGFC, PDGFRA, PDPN,
PDS5A, PDS5B, PDX1, PDYN, PELI1, PER2, PEX1, PEX5, PGAP1, PGLYRP1, PGLYRP2, PGLYRP3, PGLYRP4, PGM3, PHC1, PHEX, PIGR, PIK3CD, PIP, PITPNA, PITX1, PITX2, PKD1, PKD1L1, PKD2,
PKDCC, PKHD1, PLA2G1B, PLAGL2, PLAU, PLG, PLVAP, PLXND1, PNLIP, PNLIPRP2, PNN, PODXL, POLB, POLG, POMGNT1, PPARD, PPARGC1A, PPT2, PRDM16, PRICKLE1, PRKAR1A, PRKDC, PRKG1, PRKG2, PROX1,
PRRX1, PSAP, PTCH1, PTEN, PTGS1, PTGS2, PTH1R, PTHLH, PTK2, PTK6, PTPN2, PTPN22, PTPN6, PTPRC, PTS, PXN, PYCARD, PYGO2, RAB25, RAB8A, RAD23B, RAG1, RAG2, RAPGEF2, RASA1,
RASGRP4, RAX, RB1CC1, RBP2, RC3H1, RDH10, RECQL4, REG3G, REL, RELA, RELB, RELN, RET, RETNLB, RFNG, RFX6, RHBDF1, RIGI, RIPK4, ROBO1, ROR2, RORC, RPH3AL, RPL38, RRM2B,
RSPO2, RUNX1T1, RUNX2, RUNX3, RXRA, RYK, RYR1, SALL1, SALL3, SALL4, SATB2, SAV1, SC5D, SCHIP1, SCNN1B, SDCCAG8, SEC23B, SERPINF1, SERPINI2, SESTD1, SFN, SGO1, SGPL1, SH3BP2, SHARPIN,
SHH, SHOX2, SHROOM3, SIGIRR, SIM2, SIRT1, SIRT6, SIX1, SKOR2, SLC10A2, SLC12A2, SLC15A1, SLC16A1, SLC18A2, SLC19A1, SLC19A3, SLC22A1, SLC22A4, SLC23A1, SLC26A1, SLC26A3, SLC26A6, SLC26A7, SLC26A9, SLC27A4,
SLC2A8, SLC30A7, SLC32A1, SLC34A2, SLC34A3, SLC35D1, SLC39A5, SLC40A1, SLC4A2, SLC4A4, SLC4A9, SLC51A, SLC5A1, SLC5A8, SLC6A19, SLC8A1, SLC9A1, SLC9A2, SLC9A3, SLC9A4, SLC9A8, SLIT2, SLIT3, SLMAP, SMAD1,
SMAD2, SMAD3, SMAD4, SMAD5, SMAD7, SMARCAD1, SMOC1, SMTN, SNAI2, SNX27, SOAT2, SOCS1, SOCS2, SOS1, SOSTDC1, SOX10, SOX11, SOX17, SOX2, SOX4, SOX5, SOX9, SP8, SPDEF, SPIB,
SPINK1, SPRY2, SPTA1, SPTBN1, SST, ST14, ST6GAL1, STARD10, STAT1, STK11, STX2, SUFU, SULF2, SUMO1, SYTL1, SYTL2, TAPT1, TBC1D32, TBX1, TBX10, TBX2, TBX21, TBX22, TBX3, TBX6,
TBXT, TCF7L1, TCF7L2, TCOF1, TCTN2, TDP2, TERC, TERT, TES, TFCP2L1, TFF1, TFF2, TFF3, TFRC, TGFB1, TGFB2, TGFB3, THBS1, THRA, TICAM1, TIE1, TIGAR, TIPARP, TIPE2, TK1,
TKTL1, TLR2, TLR4, TLR5, TLR9, TLX2, TMEM107, TMEM67, TMPO, TMPRSS6, TNF, TNFAIP3, TNFRSF14, TNIP1, TNS2, TNS3, TOP3B, TOX, TP53, TP53INP1, TP63, TP73, TRAF3IP2, TREH, TREX1,
TRIM50, TRPC1, TRPM7, TRPS1, TRPV5, TSHZ1, TSIX, TSLP, TTC7A, TWIST1, TWSG1, TXNIP, UBR1, VAMP8, VANGL2, VAX1, VCL, VDR, VEGFA, VIPR1, VSIG1, VWF, WAS, WASF1, WDPCP,
WDR19, WDR35, WNT3A, WNT5A, WNT9B, WWTR1, XCL1, YIPF6, ZEB1, ZFP36L2, ZIC2, ZIC3, ZNF148, ZNF385A

Link: http://www.informatics.jax.org/searches/Phat.cgi?id=MP:0005381
